Organism: Homo sapiens
Source: Probes & Drugs

Targets (48):
- CLK2 (CDC like kinase 2): biochemical pActivity 6.3
- TAOK1 (TAO kinase 1): biochemical pActivity 6.0
- ROS1 (ROS proto-oncogene 1, receptor tyrosine kinase): biochemical pActivity 6.1
- SIK2 (salt inducible kinase 2): biochemical pActivity 7.0
- MARK4 (microtubule affinity regulating kinase 4): biochemical pActivity 7.3
- STK3 (serine/threonine kinase 3): biochemical pActivity 6.2
- TBK1 (TANK binding kinase 1): biochemical pActivity 6.2
- LRRK2 (leucine rich repeat kinase 2): biochemical pActivity 6.3
- DYRK1B (dual specificity tyrosine phosphorylation regulated kinase 1B): biochemical pActivity 7.0
- CAMK1D (calcium/calmodulin dependent protein kinase ID): biochemical pActivity 6.3
- ROCK1 (Rho associated coiled-coil containing protein kinase 1): biochemical pActivity 5.6
- GSK3A (glycogen synthase kinase 3 alpha): biochemical pActivity 5.5
- CSNK1A1 (casein kinase 1 alpha 1): biochemical pActivity 6.5
- CAMK2A (calcium/calmodulin dependent protein kinase II alpha): biochemical pActivity 6.1
- SGK2 (serum/glucocorticoid regulated kinase 2): biochemical pActivity 6.5
- CAMKK2 (calcium/calmodulin dependent protein kinase kinase 2): biochemical pActivity 7.2
- BRPA: biochemical pActivity 4.28
- MELK (maternal embryonic leucine zipper kinase): biochemical pActivity 7.1
- PIM1 (Pim-1 proto-oncogene, serine/threonine kinase): biochemical pActivity 5.6
- MAPK10 (mitogen-activated protein kinase 10): biochemical pActivity 7.3
- CASP6 (caspase 6): biochemical pActivity 5.92
- ROCK2 (Rho associated coiled-coil containing protein kinase 2): biochemical pActivity 6.9
- PRKACA (protein kinase cAMP-activated catalytic subunit alpha): biochemical pActivity 5.8
- MARK3 (microtubule affinity regulating kinase 3): biochemical pActivity 6.6
- CDK8 (cyclin dependent kinase 8): biochemical pActivity 6.6
- PTK2 (protein tyrosine kinase 2): biochemical pActivity 6.1
- GSK3B (glycogen synthase kinase 3 beta): biochemical pActivity 6.0
- PRKX (protein kinase cAMP-dependent X-linked catalytic subunit): biochemical pActivity 6.2
- BTK (Bruton tyrosine kinase): biochemical pActivity 6.2
- MAP3K10 (mitogen-activated protein kinase kinase kinase 10): biochemical pActivity 7.0
- HCK (HCK proto-oncogene, Src family tyrosine kinase): biochemical pActivity 6.4
- FGFR1 (fibroblast growth factor receptor 1): biochemical pActivity 6.2
- JAK2 (Janus kinase 2): biochemical pActivity 6.1
- IKBKE (inhibitor of nuclear factor kappa B kinase subunit epsilon): biochemical pActivity 6.4
- RET (ret proto-oncogene): biochemical pActivity 6.4
- PRKCQ (protein kinase C theta): biochemical pActivity 6.1
- RPS6KA3 (ribosomal protein S6 kinase A3): biochemical pActivity 5.8
- FLT1 (fms related receptor tyrosine kinase 1): biochemical pActivity 6.3
- GRK5 (G protein-coupled receptor kinase 5): biochemical pActivity 6.3
- MAP4K4 (mitogen-activated protein kinase kinase kinase kinase 4): biochemical pActivity 6.3
- TNK2 (tyrosine kinase non receptor 2): biochemical pActivity 6.2
- JAK3 (Janus kinase 3): biochemical pActivity 6.0
- LTK (leukocyte receptor tyrosine kinase): biochemical pActivity 6.5
- DYRK1A (dual specificity tyrosine phosphorylation regulated kinase 1A): biochemical pActivity 7.5
- PDGFRA (platelet derived growth factor receptor alpha): biochemical pActivity 6.0
- TYRO3 (TYRO3 protein tyrosine kinase): biochemical pActivity 7.1
- ACVR1 (activin A receptor type 1): biochemical pActivity 6.3
- ALK (ALK receptor tyrosine kinase): biochemical pActivity 6.6

Compound: PICESTANNOL
